# cation channel complex (GO:0034703)

Organism: Drosophila melanogaster
Source: FlyEnrichr library GO Cellular Component 2018
Set type: genes annotated to a Gene Ontology cellular component

Genes (28):
- wtrw (water witch)
- pain (painless)
- Trpm (Transient receptor potential cation channel, subfamily M)
- trpl (transient receptor potential-like)
- Ir84a (Ionotropic receptor 84a)
- Nmdar1 (NMDA receptor 1)
- Ir75a (Ionotropic receptor 75a)
- TrpA1 (Transient receptor potential cation channel A1)
- iav (inactive)
- Ir75d (Ionotropic receptor 75d)
- Ir75c (Ionotropic receptor 75c)
- Trpml (Transient receptor potential cation channel, mucolipin)
- unc80 (uncoordinated 80)
- Ork1 (Open rectifier K[+] channel 1)
- Ir76b (Ionotropic receptor 76b)
- Trpgamma (Transient receptor potential cation channel gamma)
- Pkd2 (Polycystic kidney disease 2)
- nompC (no mechanoreceptor potential C)
- stg1 (stargazin-like protein)
- Ir31a (Ionotropic receptor 31a)
- GluRIB (Glutamate receptor IB)
- Ir25a (Ionotropic receptor 25a)
- Ir8a (Ionotropic receptor 8a)
- GluRIA (Glutamate receptor IA)
- trp (transient receptor potential)
- RyR (Ryanodine receptor)
- Ir64a (Ionotropic receptor 64a)
- pyx (pyrexia)
